Manzamine A 
Homo sapiens, Probes & Drugs

Targets (6):
- GSK3A (glycogen synthase kinase 3 alpha): biochemical pActivity 4.6
- CDK5R1 (cyclin dependent kinase 5 regulatory subunit 1): biochemical pActivity 5.82
- GSK3B (glycogen synthase kinase 3 beta): biochemical pActivity 4.99
- SOAT2 (sterol O-acyltransferase 2): cellular pActivity 5.32
- SOAT1 (sterol O-acyltransferase 1): biochemical pActivity 5.19; cellular pActivity 5.21
- CDK5 (cyclin dependent kinase 5): biochemical pActivity 5.82
